# NONMMUG036750

Organism: Mus musculus
Source: miEAA, NPInter mature

microRNAs (4):
- mmu-miR-219a-5p
- mmu-miR-340-5p
- mmu-miR-490-3p
- mmu-miR-98-5p
